Organism: Homo sapiens
Source: ChEA3 tissue library, innate immunity
Content: genes co-expressed with the factor in samples of this tissue

Co-expressed genes (300):
ZNF383, CA5A, TYRO3, TRIM73, FAM221A, GABPB2, TRIM72, SLC35E3, SPINK9, EFCAB11, WDR31, TSSC2, PLPP2, TSPAN10, MMS22L, RPS6KA5, GTF2IRD2, MANSC1, INMT, GCNT3, MTO1, C2orf81, C6orf132, PKD1L2, RP11-307A17.2,
RASEF, ZNF891, ZNF850, NPFFR1, ZBTB8B, TCF23, DAND5, ZNF829, ALG14, RP11-111M22.2, PGBD4, DEPDC4, CHAF1B, NANOG, CYP1A2, ZNF426, CYP3A5, C15orf40, AC073333.1, FBXL18, SAG, ZNF490, PDE4C, METTL8, PCDHB1,
PGM5P2, ZNF665, RAD51D, NOS1, CATSPERG, IZUMO2, TMEM116, KLB, USHBP1, MRPS23, AFMID, MPLKIP, HCAR1, ZNF26, CHST6, SPIRE2, GPLD1, CTD-2521M24.4, SCRG1, CFAP74, AL023875.1, MCF2L2, C2CD3, C4orf36, NEK5,
ZBTB8A, RBM22P2, SLC27A5, RAD54L2, CCNB3P1, SACK1F, ADAMTSL3, FUT2, CTC-543D15.1, KIR3DX1, ZNF527, AC009060.1, KLRD1, TSLIG3C, CRX, RP11-270M14.1, MARVELD2, PRSS27, KCNA7, CHST12, CNKSR3, AC073065.3, CYP4F8, PTGES3L, MYLK3,
ZNF793, FAM228B, WFDC1, ZNF716, GSDMB, AFG2A, STAP2, HINFP, NCMAP, AL354828.2, KIF6, GEMIN6, HNRNPA1P54, CFAP97D1, SPP2, CRPPA, ADGRD2, PDE11A, KCNJ6, SLC15A1, GDPGP1, ZNF765, ZNF674, ZNF396, SCLY,
ZNF835, LYPD5, ZNG1E, MRPS17P1, ELAPOR1, PLA2R1, RP11-515E23.1, LCTL, ZC3H8, TAF8, ZNF321P, TFAP4, GUSBP3, XRCC2, MOGAT3, RP11-44D5.1, ZBTB25, COG8, TMPRSS4, ATP1A4, PPP1R13L, RP5-994D16.11, NUP42, HERC2P8, CFAP221,
ACSL6, ZNF442, AC008914.1, AARD, GSTO2, ANKS4B, RIMS2, PIGB, TRAPPC2, OPRD1, HERC2P5, TOGARAM2, CFAP92, KIAA0586, XPNPEP3, ZNF788P, C8orf34, RP11-583F2.1, MYCBPAP, H2BC26, AACS, MGAT4C, RAD51C, METTL21A, EXPH5,
ZNF546, ZNF791, LRRC57, NKAP, PPIAL4G, ZNF208, ZNF70, CFAP107, STMND1, HYKK, EFCAB12, AC008132.13, MYO15A, ETFBKMT, YWHAQP5, HSD17B2, ABRAXAS1, MLANA, PNLIPRP1, SLC25A16, ASB3, FRMPD1, CLDN4, ZNF273, MAB21L3,
ZNF280B, IRAK1BP1, LRRC74B, FANCD2, GYG2P1, ZNF554, SLC9A4, ZNF506, GRM6, RP5-1198O20.5, RNFT2, GNRHR2, OR7D2, AC156455.2, LIPH, RHD, LRRC2, IGHVII-30-43, DNAH2, CMB9-22P13.1, EML6, CCDC122, FUT1, SPATA6L, REXO1L1P,
LMOD3, CA5B, CYB5R5, ZNF99, AC111200.2, MORN3, MS4A2, ATAD3C, WTIP, KCNG4, ONECUT3, RASSF6, ZNF7, CACNA1D, DMAC2L, CAPS, ZNF268, ZNF774, FBXO48, RP11-229P13.2, HLA-V, PRR19, AGBL4, SLC35A3, SCNN1A,
MRPL48, EFCAB5, NMD3, TRIM59, FAM153CP, RP11-15G8.1, POU2AF1, NUGGC, CIBAR1P2, TBC1D8B, AP1S3, POTEC, FAM107A, CEP41, GJD2, SLC13A5, HSD17B13, U2AF1L4, KLK2, YIPF4, MTRFR, CFAP69, FRK, PCDHGA8, CEP76,
TMEM212, LYRM7, LRRC74BNL, SLC24A2, ACSBG1, NUP155, SYT12, SLC26A4, RP11-93O17.2, IGSF9, RP11-382D8.5, SLC3A1, USP8, NOPCHAP1, SEC14L6, TRIM58, ZNF169, RP11-231P20.2, HTN1, ERBB3, KCNE4, MRE11, SCYL3, RIC8B, RP5-1000K24.2

Transcription factor: ZNF556 (zinc finger protein 556)
